ganglioside metabolic process
Mus musculus, Gene Ontology annotations

The chemical reactions and pathways involving ceramide oligosaccharides carrying in addition to other sugar residues, one or more sialic acid residues.

Identifier: GO:0001573
Synonyms: ganglioside metabolism
Parent terms: is a ceramide metabolic process; is a glycosphingolipid metabolic process
Child terms with annotated genes: ganglioside biosynthetic process (16); ganglioside catabolic process (10)
Aspect: biological process
Evidence codes: IMP mutant phenotype; ISO sequence orthology

Genes annotated directly (5):
- Gm2a (GM2 ganglioside activator protein): involved in, ISO
- Naglu (alpha-N-acetylglucosaminidase (Sanfilippo disease IIIB)): acts upstream of or within, IMP PMID:21408219
- Cln6 (ceroid-lipofuscinosis, neuronal 6): involved in, ISO
- Itgb8 (integrin beta 8): acts upstream of or within, IMP PMID:16251442
- Abca2 (ATP-binding cassette, sub-family A member 2): involved in, IMP PMID:17488728

Further genes annotated to more specific terms (25):
Arsa, St6galnac6, St6galnac3, Glb1, St8sia4, St6galnac1, Hexa, B4galt6, Neu3, Neu2, Neu4, St3gal2, St6galnac5, St3gal3, B4galnt1, B4galt5, St6galnac4, Psap, Neu1, St8sia2, St8sia3, St8sia6, St3gal1, B3galt4, Hexb
